Organism: Gallus gallus
Source: Gene Ontology annotations
Aspect: biological process
Evidence codes: IBA biological aspect of ancestor; IEA electronic annotation

Genes annotated directly: involved in, IEA (7):
- A0A1L1RQ94
- A0A8V0YFA0
- COX6C (cytochrome c oxidase subunit 6C)
- COX7A2 (cytochrome c oxidase subunit 7A2)
- COX7A2L (cytochrome c oxidase subunit 7A2 like)
- COX7B (cytochrome c oxidase subunit 7B)
- COX8A (cytochrome c oxidase subunit 8A)

Genes annotated directly: involved in, IBA (5):
- COX6A1 (cytochrome c oxidase subunit 6A1)
- CYCS (cytochrome c, somatic)
- A0A8V0ZUL9
- MT-CO3
- A0A3Q3AUQ1

Genes annotated directly: involved in, IEA; IBA (4):
COX5A COX5B COX7C COX4I1

GO term: mitochondrial electron transport, cytochrome c to oxygen
The transfer of electrons from cytochrome c to oxygen that occurs during oxidative phosphorylation, mediated by the multisubunit enzyme known as complex IV.
Identifier: GO:0006123
Parent terms: is a aerobic electron transport chain; part of mitochondrial ATP synthesis coupled electron transport
